Organism: Homo sapiens
Source: Harmonizome dataset GO Cellular Component Annotations 2025
Set type: cellular component
Association: gene-cellular component associations from curated gene annotations
Measurement: association by literature curation

Genes (9):
- SNRPD3 (small nuclear ribonucleoprotein D3 polypeptide)
- SNRPG (small nuclear ribonucleoprotein polypeptide G)
- SNRPD2 (small nuclear ribonucleoprotein D2 polypeptide)
- SNRPE (small nuclear ribonucleoprotein polypeptide E)
- DDX39B (DExD-box helicase 39B)
- SNRPN (small nuclear ribonucleoprotein polypeptide N)
- SNRPF (small nuclear ribonucleoprotein polypeptide F)
- PRPF31 (pre-mRNA processing factor 31)
- SNRPB (small nuclear ribonucleoprotein polypeptides B and B1)

Gene list: U4 snRNP
A ribonucleoprotein complex that contains small nuclear RNA U4. (Gene Ontology, GO_0005687)
Link: http://amigo.geneontology.org/amigo/term/GO:0005687
